Organism: Xenopus laevis
Source: Gene Ontology annotations
Aspect: biological process
Evidence codes: IEA electronic annotation

Genes annotated directly (2):
- cdo1.L (cysteine dioxygenase type 1 L homeolog): acts upstream of or within, IEA
- cdo1.S (cysteine dioxygenase type 1 S homeolog): acts upstream of or within, IEA

GO term: taurine biosynthetic process
The chemical reactions and pathways resulting in the formation of taurine (2-aminoethanesulfonic acid), a sulphur-containing amino acid derivative important in the metabolism of fats.
Identifier: GO:0042412
Synonyms: taurine anabolism; taurine biosynthesis; taurine formation; taurine synthesis
Parent terms: is a taurine metabolic process; is a alkanesulfonate biosynthetic process
